Deactivation of the beta-catenin transactivating complex
Homo sapiens, Harmonizome dataset Reactome Pathways 2024

Link: https://reactome.org/PathwayBrowser/#/R-HSA-3769402
Set type: pathway
Association: protein-pathway associations from curated pathways
Measurement: association by literature curation

Genes (42):
- AKT1 (AKT serine/threonine kinase 1)
- AKT2 (AKT serine/threonine kinase 2)
- APC (APC regulator of Wnt signaling pathway)
- ASH2L (ASH2 like, histone lysine methyltransferase complex subunit)
- BCL9 (BCL9 transcription coactivator)
- BCL9L (BCL9 like)
- BTRC (beta-transducin repeat containing E3 ubiquitin protein ligase)
- CBY1 (chibby 1, beta catenin antagonist)
- CHD8 (chromodomain helicase DNA binding protein 8)
- CTBP1 (C-terminal binding protein 1)
- CTNNB1 (catenin beta 1)
- CTNNBIP1 (catenin beta interacting protein 1)
- HDAC1 (histone deacetylase 1)
- KMT2D (lysine methyltransferase 2D)
- LEF1 (lymphoid enhancer binding factor 1)
- MEN1 (menin 1)
- PYGO1 (pygopus family PHD finger 1)
- PYGO2 (pygopus family PHD finger 2)
- RBBP5 (RB binding protein 5, histone lysine methyltransferase complex subunit)
- RPS27A (ribosomal protein S27a)
- SOX13 (SRY-box transcription factor 13)
- SOX17 (SRY-box transcription factor 17)
- SOX2 (SRY-box transcription factor 2)
- SOX3 (SRY-box transcription factor 3)
- SOX4 (SRY-box transcription factor 4)
- SOX6 (SRY-box transcription factor 6)
- SOX7 (SRY-box transcription factor 7)
- SOX9 (SRY-box transcription factor 9)
- SRY (sex determining region Y)
- TCF7 (transcription factor 7)
- TCF7L1 (transcription factor 7 like 1)
- TCF7L2 (transcription factor 7 like 2)
- TLE1 (TLE family member 1, transcriptional corepressor)
- TLE2 (TLE family member 2, transcriptional corepressor)
- TLE3 (TLE family member 3, transcriptional corepressor)
- TLE4 (TLE family member 4, transcriptional corepressor)
- UBA52 (ubiquitin A-52 residue ribosomal protein fusion product 1)
- UBB (ubiquitin B)
- UBC (ubiquitin C)
- XIAP (X-linked inhibitor of apoptosis)
- XPO1 (exportin 1)
- YWHAZ (tyrosine 3-monooxygenase/tryptophan 5-monooxygenase activation protein zeta)
